Organism: Drosophila melanogaster
Source: Alliance of Genome Resources curated wild-type expression

Genes expressed here (3):
- Adh (Alcohol dehydrogenase): (embryonic stage 7, RNA in situ) PMID:12622732; (embryonic stage 10, RNA in situ) PMID:12622732; 3 more
- sqh (spaghetti squash): (embryonic stage 6, immunohistochemistry) PMID:20920606; (embryonic stage 5, immunohistochemistry) PMID:20920606; 1 more
- CASK (CASK): (early extended germ band stage, immunohistochemistry) PMID:11409895; (embryonic stage 9, immunohistochemistry) PMID:11409895; 4 more

Further genes annotated to more specific terms (233):
dome, lab, rn, snama, anon-84Bd, rl, sca, sbb, if, shtd, Klp61F, tutl, maf-S, toe, nab, aop, lncRNA:CR43314, Ndae1, Ppn, RhoGAP71E, ed, trol, gl, side-III, Idgf4,
Mad, rpr, bowl, Dyrk3, ago, fj, kis, Fhos, Fmr1, Reph, H, ogre, tok, NdufA3, ena, mrn, woc, nes, rept, Spp, mthl3, Rnp4F, Orc1, Src42A, fog,
mthl11, tld, asrij, osa, Ac78C, ovo, zen, Ubr3, Hsepi, E(spl)m4-BFM, dap, l(2)10481, ths, ast, Pi3K92E, mys, emc, Stat92E, Imp, twit, Axud1, sc, cnn, Idgf3, Rab11,
caps, E(spl)mdelta-HLH, hbs, Fas2, upd1, melt, Mmp2, pk, gcm2, Brd, nmo, capt, Srrm1, mri, so, NetA, eya, pyr, RapGAP1, l(1)sc, Tig, Delta, Nrt, uif, Scr,
aPKC, mam, Ptp52F, 18w, bbg, Ubc7, fz, Dfd, bab1, dac, Patj, ss, Tm1, Tom, lov, ase, CdGAPr, CG6805, ato, E2f1, danr, lola, CycD, Idgf2, spas,
lncRNA:CR44931, ro, Wnt5, mthl10, mthl8, Crk, mir-ban, dpp, how, mth, da, Liprin-beta, cher, Dg, dos, rho, Inx2, vlc, sktl, AP-2alpha, Egfr, l(3)mbt, Dark, N, hry,
Dok, ken, edl, Acn, Fas3, dnt, chn, tkv, ds, mthl6, kay, east, mthl1, hll, sina, gcm, trn, ac, Hs2st, Cad86C, mthl4, kuz, RtGEF, Gdh, E(spl)malpha-BFM,
RhoGEF2, pont, tant, Gcn2, Myc, Idgf1, eyg, pnt, mew, sgl, Mef2, Dp, Shark, Ten-m, dl, Rbfox1, aos, btd, Lim1, dan, Fak, E(spl)m2-BFM, RhoGEF3, phyl, Liprin-gamma,
S, salm, otk, Jra, fng, Stim, alpha-Cat, fred, Gmap, gt, p120ctn, ci, Mnt, tsg, ey, bsk, a, lft, mu2, faf, RhoL, bnl, cic, 14-3-3epsilon, cnc,
ems, beta-Spec, Dys, disco, Sulf1, raw, sna, twi

Structure: epithelial furrow
A region of an epithelium that folds inwards from the epithelial plane to form a furrow.
Identifier: FBbt:00007424
Parent terms: is a epithelium
Child terms with annotated genes: ventral furrow (51); cephalic furrow (104); anterior transverse furrow (13); posterior transverse furrow (15); parasegmental furrow (4); metameric furrow (10); eye disc morphogenetic furrow (110); lamina furrow (11)
